# West Nile Fever

Organism: Homo sapiens
Source: Harmonizome dataset HuGE Navigator Gene-Phenotype Associations
Set type: phenotype
Association: gene-phenotype associations by automated GWAS curation
Measurement: genetic association by text-mining

A viral infectious disease that results_in infection, has_material_basis_in West Nile virus, which is transmitted_by Culex and transmitted_by Aedes mosquitoes. The infection has_symptom fever, has_symptom sore throat, has_symptom headache, has_symptom body ache, has_symptom nausea, has_symptom maculopapular rash and has_symptom vomiting. (Human Disease Ontology, DOID_2366)

Genes (14):
- HLA-DQB1 (major histocompatibility complex, class II, DQ beta 1)
- MX1 (MX dynamin like GTPase 1)
- CCR5 (C-C motif chemokine receptor 5)
- SCN1A (sodium voltage-gated channel alpha subunit 1)
- HLA-B (major histocompatibility complex, class I, B)
- RFC1 (replication factor C subunit 1)
- ANPEP (alanyl aminopeptidase, membrane)
- HLA-DRB1 (major histocompatibility complex, class II, DR beta 1)
- RNASEL (ribonuclease L)
- IRF3 (interferon regulatory factor 3)
- HLA-C (major histocompatibility complex, class I, C)
- OASL (2'-5'-oligoadenylate synthetase like)
- HLA-A (major histocompatibility complex, class I, A)
- OAS1 (2'-5'-oligoadenylate synthetase 1)
